negative regulation of receptor signaling pathway via STAT
Dictyostelium discoideum, Gene Ontology annotations

Any process that stops, prevents or reduces the frequency, rate or extent of receptor signaling via STAT.

Identifier: GO:1904893
Synonyms: down regulation of kinase activated-STAT cascade; down regulation of kinase-STAT cascade; down regulation of STAT cascade; down regulation of STAT signalling pathway; down-regulation of kinase activated-STAT cascade; down-regulation of kinase-STAT cascade
Parent terms: is a negative regulation of signal transduction; is a regulation of receptor signaling pathway via STAT
Regulates: negatively regulates cell surface receptor signaling pathway via STAT
Aspect: biological process
Evidence codes: IMP mutant phenotype

Genes annotated directly (1):
- ptpC (phosphotyrosine phosphatase ptp3): involved in, IMP PMID:18305004
